# Diabetic Angiopathies

Organism: Homo sapiens
Source: Comparative Toxicogenomics Database

Marker or mechanism genes (14):
- ADCY8 (adenylate cyclase 8): PMID 25381014
- CASP3 (caspase 3): PMID 25381014
- THBS2 (thrombospondin 2): PMID 25381014
- CREM (cAMP responsive element modulator): PMID 25381014
- THBS1 (thrombospondin 1): PMID 25381014
- ADCY3 (adenylate cyclase 3): PMID 25381014
- MTHFR (methylenetetrahydrofolate reductase): PMID 16681562
- RELA (RELA proto-oncogene, NF-kB subunit): PMID 25381014
- HP (haptoglobin): PMID 16597321
- SERPINF1 (serpin family F member 1): PMID 25381014
- ALB (albumin): PMID 19733855
- NOS3 (nitric oxide synthase 3): PMID 12124201
- AGER (advanced glycosylation end-product specific receptor): PMID 20372816
- FASLG (Fas ligand): PMID 25381014

Therapeutic target genes (2):
- ASS1 (argininosuccinate synthase 1): PMID 25033204
- HMOX1 (heme oxygenase 1): PMID 16959961

Identifier: MESH:D003925
